Organism: Bos taurus
Source: Gene Ontology annotations
Aspect: cellular component
Evidence codes: IEA electronic annotation; ISS sequence or structural similarity

Genes annotated directly (3):
- LITAF (lipopolysaccharide induced TNF factor): located in, IEA
- RAB21 (RAB21, member RAS oncogene family): located in, IEA
- SNX5 (sorting nexin 5): located in, ISS

GO term: cytoplasmic side of early endosome membrane
The leaflet of the early endosome membrane that faces the cytoplasm, including any protein embedded in, attached to, or peripherally associated with it.
Identifier: GO:0098559
Synonyms: external leaflet of early endosome membrane; external side of early endosome membrane
Parent terms: is a cytoplasmic side of endosome membrane; part of early endosome membrane
